# protein phosphorylation

Organism: Homo sapiens
Source: Harmonizome dataset GO Biological Process Annotations 2025
Set type: biological process
Association: gene-biological process associations from curated gene annotations
Measurement: association by literature curation

The process of introducing a phosphate group on to a protein. (Gene Ontology, GO_0006468)

Genes (374):
AAK1, ABI2, ABI3, ABL1, ABL2, ACOD1, ACVR1B, ACVR1C, ADAM10, ADM2, AKT1, AKT3, ALK, ALPK3, ATM, AURKA, AURKC, BCR, BIRC6, BLK, BMX, BRAF, BRSK1, BRSK2, BTK,
CAB39, CALCA, CAMK1, CAMK2A, CAMK2B, CAMK2D, CAMK4, CAMKK2, CCL11, CCL2, CCNE1, CDC25B, CDC42BPA, CDC42BPB, CDC42BPG, CDK1, CDK10, CDK11A, CDK11B, CDK12, CDK16, CDK17, CDK2, CDK5, CDK5R1,
CDK9, CDKL1, CHEK1, CHEK2, CILK1, CLASP1, CLK3, CLSPN, CLSTN1, COPS2, COPS8, COQ8A, COQ8B, CREB1, CRIPTO3, CSF1R, CSK, CSNK1A1, CSNK1D, CSNK1E, CSNK1G2, CSNK2A2, CSNK2A3, CSNK2B, CTBP1,
CTSG, DAPK1, DAPK2, DAPK3, DCLK1, DDR1, DDR2, DMPK, DYRK1A, DYRK1B, DYRK2, DYRK3, EEF2K, EFEMP1, EGFR, EIF2AK1, EIF2AK2, EIF2AK3, EIF2AK4, EPHA1, EPHA3, EPHA4, EPHB1, EPHB2, EPHB3,
EPHB4, ERBB2, ERBB4, ERC1, ERG, ERN1, ERN2, FAM20C, FASTK, FER, FES, FGFR1, FGFR2, FGFR4, FGR, FLT1, FLT3, FLT4, FNIP2, FPGT-TNNI3K, FYN, GAS6, GDNF, GLYCTK, GMFB,
GMFG, GRK1, GRK2, GRK5, GRK7, GSK3B, HASPIN, HCK, HCST, HIPK1, HIPK2, HIPK3, HTATIP2, IGF1R, IGFBP3, IKBKB, ILF3, INSR, INSRR, IP6K3, IRAK1, IRAK2, IRAK3, JAK1, JAK2,
KALRN, KDR, KIT, LATS1, LATS2, LCK, LIMK1, LIMK2, LIPE, LMTK2, LOC102724428, LONP1, LRRK2, LTK, LYN, MAML1, MAP3K1, MAP3K10, MAP3K11, MAP3K12, MAP3K13, MAP3K20, MAP3K21, MAP3K3, MAP3K6,
MAP3K7, MAP3K8, MAP3K9, MAP4K1, MAP4K2, MAP4K3, MAP4K4, MAPK1, MAPK10, MAPK12, MAPK13, MAPK14, MAPK15, MAPK3, MAPK4, MAPK6, MAPK8, MAPK9, MAPKAPK2, MAPKAPK3, MAPKAPK5, MARK1, MARK2, MARK3, MARK4,
MAST2, MATK, MELK, MERTK, MEX3B, MINK1, MKNK1, MKNK2, MOCOS, MOK, MORC3, MUSK, MYLK, MYLK2, MYLK3, MYO3A, MYOD1, NEK1, NEK10, NEK11, NEK2, NEK3, NEK4, NEK6, NEK7,
NIM1K, NLK, NTRK1, NTRK2, NUAK1, NUAK2, OXSR1, PCK1, PDGFB, PDGFRA, PDGFRB, PDK3, PDPK1, PEAK1, PHKG2, PICK1, PIK3R4, PIM2, PIM3, PINK1, PKD1, PKDCC, PKN1, PKN2, PKN3,
PLK1, PLK2, PLK3, PLK4, PPP3CB, PPP4R1, PRDX4, PRKAA1, PRKAA2, PRKACB, PRKAG1, PRKCA, PRKCB, PRKCD, PRKCE, PRKCG, PRKCH, PRKCI, PRKCQ, PRKCZ, PRKD1, PRKD2, PRKD3, PRKDC, PRKG1,
PRKG2, PRKX, PRRT1, PTK2, PTK2B, PTK6, PTPN6, PXK, RARA, RELN, RET, RIOK2, RIPK1, RNASE3, RNASEL, ROCK1, ROCK2, ROS1, RPS6KA1, RPS6KA4, RPS6KA5, RPS6KB1, RUNX3, RYK, SERPINA2,
SGK1, SGK3, SIK2, SIK3, SLK, SMG1, SNRK, SRC, SRMS, SRPK1, SRPK2, STK10, STK11, STK16, STK17A, STK17B, STK24, STK25, STK26, STK33, STK36, STK38, STK38L, STK39, STK4,
STRADA, STRADB, SYK, TAF1, TAOK1, TAOK3, TBCK, TBK1, TEC, TELO2, TESK2, TGFBR1, TLK1, TLK2, TLR2, TLR3, TLR4, TLR7, TNIK, TNK1, TNKS, TOP1, TP53RK, TRIB1, TRIB2,
TRPM7, TSSK1B, TSSK2, TSSK3, TSSK4, TSSK6, TTBK1, TTBK2, TXK, TYK2, TYRO3, UHMK1, ULK1, ULK2, ULK3, VRK1, VRK2, WHR1, WNK1, WNK2, WNK3, WNK4, YWHAZ, ZAP70

Link: http://amigo.geneontology.org/amigo/term/GO:0006468
